Organism: Homo sapiens
Source: miEAA, miRWalk GO mature

microRNAs (5):
- hsa-miR-148b-3p
- hsa-miR-29c-3p
- hsa-miR-320a-3p
- hsa-miR-335-5p
- hsa-miR-9-5p

microRNA set: GO0090002 establishment of protein localization in plasma membrane
